GO term: negative regulation of granulocyte differentiation
Species: Bos taurus
Database: Gene Ontology annotations
Description: Any process that stops, prevents, or reduces the frequency, rate or extent of granulocyte differentiation.
Identifier: GO:0030853
Synonyms: down regulation of granulocyte differentiation; down-regulation of granulocyte differentiation; downregulation of granulocyte differentiation
Parent terms: is a negative regulation of myeloid leukocyte differentiation; is a regulation of granulocyte differentiation
Regulates: negatively regulates granulocyte differentiation
Aspect: biological process
Evidence codes: ISS sequence or structural similarity

Genes annotated directly (1):
- ADIPOQ (adiponectin, C1Q and collagen domain containing): involved in, ISS
